CAL148
Homo sapiens, Harmonizome dataset CCLE Cell Line Gene Expression Profiles

disease: adenocarcinoma, breast (Cell Line Ontology, CLO_0002181)

Set type: cell line
Association: gene-cell line associations by differential expression of gene across cell lines
Measurement: gene expression by microarray

High expression (637):
OAZ3, LOC100505666, STX6, DEGS1, CCNO, ADCK2, RBM15B, NVL, FBXO28, GTF3C1, IL19, BCL9, KDM5B, BCOR, NMRAL1, HOXB7, AKAP1, IQCE, KLHDC9, POGK, SBK1, CFAP184, CACNB3, ZNF213, PAQR4,
TSBP1, CREB3L4, EFNA3, TET3, MEX3A, APOD, C16orf89, PIK3C2G, DUSP15, CHST1, REEP1, CREBBP, ZNF668, SAP30L, NCOA5, CAPN13, LIG3, VAV3, HNRNPF, TRIM26, LAMTOR2, THNSL2, ZNF837, REEP6, USP21,
GSTCD, HEY2, TDRKH, ZNF497, ATP6V0E2, ZP2, DNAJC17, GGPS1, STK35, LOC100507564, CLN3, TTC36, CABLES2, FRAT2, NFIX, COG7, LOC401068, CAMSAP3, KLF11, NAA60, EFNA4, METTL13, MID2, BCDIN3D, MACO1,
GLYR1, EPHB4, AXIN1, MOSPD3, KDF1, HADH, RERGL, SELENBP1, OBP2B, MARK2, RTN4RL1, TRIM11, VPS37D, LYSMD1, PAGR1, ZBTB45, ZMYND10, BRD3, TRIM4, DYNC2I2, EIF4EBP2, HOXC13, ULK2, INTS15, ZNF630,
PRUNE1, NUBP2, CHRM1, IGSF9, SETD1B, ALDH4A1, HSPA1L, HOXB3, SNX27, TMEM250, NECAB3, PRCC, MRPL24, CIMIP1, PDE8B, MESP1, PMVK, ARHGEF3, AP4M1, ELAPOR1, TFAP2A, PYGO2, PPA2, MAP3K6, PPP4C,
VPS37C, MAFB, ZNF672, ZNF30, SLC25A44, KCNJ11, CDC20B, ARID1A, SAC3D1, TBC1D10B, IFT54, ZBTB7B, LRIG1, DCTPP1, SP6, FBXL19, NXPH1, LOC90246, COMMD7, DHTKD1, FH, TFAP2B, GFOD3P, SIRT3, TEAD2,
FLAD1, ARL8A, JPT2, DMRTC2, KDM6B, LRRC31, AKT1, RAB11FIP3, ZNF687, ZNF746, SLC1A2, ZNF768, ZNF862, FAM110A, KMT2E, RABIF, PBX1, MRPS26, RHOB, SYNGR4, NANOS1, CNIH4, NDFIP1, TUBBP5, TRRAP,
ARHGEF11, UBE2Q1, NCOA6, CYP4Z1, TRIM3, SLC25A48, PEX11B, RNF40, METTL25B, MDH2, KAT14, ZNRF2, SFTPD, COG2, ORAI1, CAPZA3, RBBP9, B4GALNT4, HOTAIR, SMIM26, TIGD3, C1QTNF2, YIPF1, HEBP2, SPIDR,
SCARB2, KANSL1-AS1, RIIAD1, HOXC11, IFT70A, DNAJC5, PIGM, CISD3, TSPYL1, ADNP, TAF4, ZBTB42, SMO, SCNN1B, FLJ37035, ABCB8, MTARC1, PARP1, SNAPIN, FANCC, ZNF777, PDXDC1, BEND3, CACFD1, NUP205,
DTNB, ERGIC1, UBTD2, VPS26B, MEPCE, TADA1, SAYSD1, KATNIP, C1orf115, ZNF503, ADAR, ADAM15, ADSS2, SMCR8, MEN1, EMP2, LPAR2, SCAF1, MIMS2, OVOL2, GATAD2B, IFT70B, SEC16A, FANCF, HOXB9,
IFT140, MLLT6, CERS4, SNHG28, SGPL1, CASC2, RHPN1-AS1, ISG20L2, ZNF217, TSTD1, SLC12A1, PPP2R5A, CIB4, LCMT2, WIZ, RUSC1, WSCD1, UNC5A, ATP6V1C2, NUP133, CCDC149, PIK3R3, RNF32-DT, FAM53A, KNOP1,
UGT8, TMEM186, C1orf35, NEXMIF, TP53BP2, STAU1, GNPAT, TMEM62, LGALS8-AS1, PIGU, CALML5, MGRN1, ZNF396, COP1, CASD1, SLC35D4, SIX2, BICRA, FBXO46, C1orf56, RGL2, TCEA3, PEX19, RPRD2, LOC283588,
CYP4Z2P, HOXB8, COX6A2, IPO9, TMTC4, CRYM, EIF2AK1, GNA14, GMEB2, SETBP1, PPP1R26, ZNF629, MIA3, TYW1, CRNKL1, CFAP45, RAB5B, ZBTB7C, SLC44A4, CGNL1, RPS19, UBE2I, HILPDA, ARMC10, STRA13,
H1-3, RALGAPB, SMARCC1, INTS3, ZNF282, LRRC27, SCNN1G, CNKSR1, FRAT1, TSC2, TBC1D30, NFIA, ARF1, ZNF786, SPDEF, CYP4B1, IDH2, GPBP1L1, PAFAH1B3, SPG21, FASTKD5, ZNF296, DARS2, TUSC1, CYB5A,
TCAIM, CSPG5, ZNF341, ZNF747, TCFL5, RAB40C, SH3BP4, KCTD15, CLEC16A, RUNDC1, CNFN, NIPSNAP2, MBLAC1, ALDH6A1, NKX2-1-AS1, ZNF552, EBF4, RPS21, FOXA1, PAXIP1, RAB4A, SNAP47, ZNF490, LRP3, ATP12A,
VPS16, ZNF500, LDAF1, VPS37B, PEX11A, TMEM8B, TTC13, RAB29, ROGDI, GNMT, MRPS14, FLYWCH2, LPAR4, PARD6G, MIEF2, DOP1B, GIGYF2, LEKR1, MAZ, CIAO3, SNHG9, DUSP23, SOX13, PRPF40B, DIRAS1,
HBP1, HOXB2, ENTREP3, MEX3D, SERPINI1, TP53I11, SELENON, PI4KB, MAPKAPK2, MARCKSL1, EPHB3, SFXN2, ZNF398, HOXB13, A2ML1, POGZ, SNRNP35, MOCS3, CARHSP1, CHD3, NECTIN4, ULK1, TXNDC17, CTBP1-DT, UBE3B,
DEGS2, MSMB, SH3BP5L, PALM, HNRNPU, PMF1, ALDH9A1, MDH1B, GABARAP, VPS72, LYPLA2, OPRL1, EEFSEC, TRPS1, DIO1, ALG1, CPT2, OLFM2, SNED1, GUCY2D, MACIR, DECR2, ATRIP, CAPN9, IMPDH1,
PHYH, VPS45, NDUFA3, IRX5, DDX23, ILDR1, AAR2, KBTBD7, CYP4X1, KBTBD4, PITPNA, SRCAP, ENSA, SNRNP25, PLXNB1, HOXB5, PRLR, ASAP3, RNF208, PITPNM3, HMG20B, CCSAP, TMEM9, SLC16A14, SYT17,
IARS2, PRR14, TC2N, SPSB3, EFNA1, STRN, SPATA17, MUCL1, USP7, CLDN4, SOAT2, FAM20B, COXFA4, NKX2-1, GLRX2, FNDC10, FAAH, PALB2, LINC00852, DHX8, TBCK, WDR24, C1orf198, IRF2BPL, SLC30A2,
RPUSD1, LOC148709, TDP1, UMODL1, PGBD2, PPP1R1B, FBXW9, ATP6V1E2, RABEP2, FBXL17, LIAT1, GSPT1, BCL7C, LUC7L2, EXD2, CCNG2, VANGL2, FRMPD3, APH1A, NENF, MBD2, ARHGAP35, INTS5, RFC2, UPK1A,
FMO5, ARFGEF3, ZNF599, MMEL1, NAXE, CEP15, ANO1, WNK2, TADA2B, PLEKHF2, NUDT16L1, TRAPPC6A, FBRS, NDUFS2, ARHGEF19, H1-10, C2orf15, INTS12, PLCH1, KIAA1549, NRF1, FUT8, EFHD1, FLJ41757, WIPF2,
CENPB, LTAP1, PGAP2, IGSF21, KIF22, JMJD8, MACROH2A2, LINC00574, HLA-DQB2, CDK5, BSPRY, ZNF362, DCAF12, CEACAM7, UCK2, ZKSCAN1, GDE1, DCLK1, PTPRF, PRKX, ALKBH4, PANK1, TMCO1, CASZ1, TATDN2,
LDLRAP1, PDRG1, LOC100505920, GALNT11, SKP1, ATP6AP1L, ZBTB18, ZC3H10, HCFC1, LLGL1, MCRIP2, MPZL1, FAH, FAM117B, PRSS27, ABCC11, HIVEP1, ANGEL2, AIF1L, FSAF1, EVI5L, HID1, TOMM20, TTI1, AKAP3,
DUSP16, ENTPD2, MRPL55, RPS6KA5, CNTNAP2, ZNF263, HIP1, KAT6B, RBM8A, NDUFB1, LOC145837, PARN, PDCD4, MNT, RAB11FIP4, GARIN5A, IGSF8, TESK1, MAGI3, MSL1, C2CD2L, MLLT1, AZGP1, FBXW4, GNG13,
PRPF8, MYRIP, SFTA3, CFAP126, ITPKB, LOC100131655, DRC2, ZBTB22, ARMC3, ZNF467, LOC400099, FKBPL

Low expression (262):
PSMD14, SUGT1, NRAS, TXNL4B, ANP32E, AHSA2P, SLC9A6, NIFK, DNAJB14, MANBA, FAM91A1, LINC02909, TRIML1, PCP4L1, SMPD3, MOSPD2, ERO1A, TAF2, NUDT9P1, ADD3, HSD17B11, SUCLA2, C22orf39, GDF5, SERPINF2,
RB1, C8orf76, IFI6, SERTM1, SH3KBP1, SERPINA10, PPP2R2A, LDAH, OTX2, ACO1, PRDM9, CMKLR2, EMC2, FFAR1, ATP6V1E1, PLEKHG4, RPL13P5, TSLIG2, WASHC4, NKAIN3, PALS2, SIRPB2, ANXA2P3, PISD, DDIT3,
PLA2R1, NUDT15, NFAT5, LONRF1, BAG2, SLC35D3, LPCAT4, LOC100130691, CCNDBP1, LRCH1, IMPA1, UBA5, LOC100505797, LILRA3, SLC35F1, POLR2C, CSNK2A2, MRPS10, TSPAN3, LOC400620, FBXO7, THAP6, PTPN4, CCDC88A, CHORDC1,
SLCO6A1, OSBPL9, BIVM, ANKRD7, SAMD3, SPART-AS1, IL18BP, SKAP2, SPAG9, TRPC5, ASAP1-IT1, RPS6KA3, OSBPL3, C9, MSRA, OSM, PIP4P2, COL3A1, TTTY14, SLC7A6OS, ST3GAL2, LINC02915, RIPOR1, MAGEC1, ENO1,
CHD9, PDPR, CCDC62, FRZB, CCR10, MMADHC, ABCC4, ANKRD11, LOC100506473, UBLCP1, SNX31, IL22RA1, TRPM6, CCDC93, OR2F2, SLC7A11, RASL11A, MAPRE2, NBN, ORC6, TBC1D31, TRIM5, KCNJ6, LOC100130428, FABP2,
PCDHAC2, PITPNB, CDC14A, MTCL3, LGALS1, LY6G6F, PRPF40A, SDHAF3, CBX8, NAT16, MAP1LC3B, RNF145, INSC, PRKACG, SLC6A15, HTR3B, ADH5, PRKAA1, STAT6, DARS1, CMTM1, PI4K2A, POGLUT2, CHCHD7, SHCBP1,
PLPPR5, AGPS, TANK, POFUT2, DGKB, ADAMTS18, EEF1E1, NPHS1, UBXN4, NPM1, SMTNL2, TYW5, ADSL, PRNP, LOC401134, ARHGAP5, HLA-J, COMMD8, LOC100130452, CCNH, UTP23, COL1A2, LOC100507654, MTLN, TMEM235,
ABCG2, LIMS1, ZNF572, HLA-A, ARHGAP5-AS1, EPB41L2, ACTR3, MTBP, SLC9B1, MALT1, ITFG1, OSTCP1, GCC2, HHATL, CEP85L, LOC100272217, CSNK1G3, IWS1, PIANP, CCDC82, LOC100506457, JRKL, GABRA2, TAF1D, CMYA5,
C1QTNF3, SP140L, LOC100127974, CGRRF1, RUFY3, ITPRIP, MCHR1, CCL25, LOC100131564, GCNA, IFI35, ZBTB43, NPPA, MRPL13, TRHDE, CCL23, DDX18, NIP7, B2M, ASB5, IZUMO4, GABARAPL2, ZDHHC2, TNFRSF11A, TMEM74,
SPARCL1, LOC145474, RAB3GAP1, LDHB, CIMIP2B, RFTN2, GLYATL1, ARPC1B, DEMA1, SLC25A31, PLS3, IGFN1, CREB5, PPP4R4, SLC39A12, ZNF222, HSPB3, CHRNG, ANKUB1, PRTN3, GAB2, LOC100507424, TAS1R1, UCA1, C3AR1,
PCDH9, TTLL11, YARS1, STAB2, TENT4B, BHLHE23, MTHFD1L, TMEM161B, ECHDC1, UXS1, TMEM217, CFAP47
